PMC10241789-41467 2023 38953 MOESM1 ESM.pdf-10-FOXF2 FOXF2
Homo sapiens, Enrichr library Rummagene transcription factors

Study: PMC10241789
Set type: gene sets mined from supplementary tables of open-access papers
Resource: https://rummagene.com/

Genes (11):
- FOXP3 (forkhead box P3)
- FOXI1 (forkhead box I1)
- FOXG1 (forkhead box G1)
- FOXP2 (forkhead box P2)
- FOXO4 (forkhead box O4)
- FOXL1 (forkhead box L1)
- FOXO6 (forkhead box O6)
- FOXP1 (forkhead box P1)
- FOXK1 (forkhead box K1)
- FOXD2 (forkhead box D2)
- FOXK2 (forkhead box K2)
